Embryonic_carcinoma_cell
Homo sapiens, Enrichr library Jensen TISSUES

Set type: genes or proteins expressed in a tissue or cell type
Resource: http://tissues.jensenlab.org/

Genes (16):
ACTL6B, ADNP2, ASCL1, COPS2, FBXL5, NANOG, NIF3L1, OSBPL3, OSBPL6, OSBPL7, POU5F1, PRDM12, RNF10, SKIC8, SOX2, ZNF281
